Set: hsa-miR-769-3p
Species: Homo sapiens
Database: Harmonizome dataset MiRTarBase microRNA Targets
Link: http://mirtarbase.mbc.nctu.edu.tw/php/detail.php?mirtid=MIRT039056
Set type: microRNA
Association: target gene-microRNA associations from low-throughput or high-throughput microRNA targeting studies
Measurement: association by data aggregation

Genes (82):
- EIF3L (eukaryotic translation initiation factor 3 subunit L)
- RNF4 (ring finger protein 4)
- COL4A1 (collagen type IV alpha 1 chain)
- TENT4B (terminal nucleotidyltransferase 4B)
- LTAP1 (lipid transport auxiliary protein 1)
- BRD2 (bromodomain containing 2)
- EEF2 (eukaryotic translation elongation factor 2)
- CTNNA1 (catenin alpha 1)
- EMILIN3 (elastin microfibril interfacer 3)
- SRRM2 (serine/arginine repetitive matrix 2)
- HOXA9 (homeobox A9)
- TBC1D9B (TBC1 domain family member 9B)
- ACTMAP (actin maturation protease)
- PEG10 (paternally expressed 10)
- HOXA11 (homeobox A11)
- H3C15 (H3 clustered histone 15)
- AXIN1 (axin 1)
- ZFAND5 (zinc finger AN1-type containing 5)
- RPL7L1 (ribosomal protein L7 like 1)
- PHF20L1 (PHD finger protein 20 like 1)
- TRAP1 (TNF receptor associated protein 1)
- RPL13A (ribosomal protein L13a)
- MXI1 (MAX interactor 1, dimerization protein)
- POLR3A (RNA polymerase III subunit A)
- TACC3 (transforming acidic coiled-coil containing protein 3)
- NIPA2 (NIPA magnesium transporter 2)
- MBTPS1 (membrane bound transcription factor peptidase, site 1)
- MFSD12 (major facilitator superfamily domain containing 12)
- STIM1 (stromal interaction molecule 1)
- CD81 (CD81 molecule)
- ZNF598 (zinc finger protein 598, E3 ubiquitin ligase)
- ESF1 (ESF1 nucleolar pre-rRNA processing protein)
- INTS1 (integrator complex subunit 1)
- PHLDA3 (pleckstrin homology like domain family A member 3)
- PHAX (phosphorylated adaptor for RNA export)
- C11orf58 (chromosome 11 open reading frame 58)
- ACLY (ATP citrate lyase)
- TMEM127 (transmembrane protein 127)
- ADRM1 (ADRM1 26S proteasome ubiquitin receptor)
- GAPDH (glyceraldehyde-3-phosphate dehydrogenase)
- H4C15 (H4 clustered histone 15)
- PRKAR2A (protein kinase cAMP-dependent type II regulatory subunit alpha)
- ATP6V1F (ATPase H+ transporting V1 subunit F)
- DLX4 (distal-less homeobox 4)
- HMGCS1 (3-hydroxy-3-methylglutaryl-CoA synthase 1)
- AGO1 (argonaute RISC component 1)
- KIF1C (kinesin family member 1C)
- YY1 (YY1 transcription factor)
- SOD2 (superoxide dismutase 2)
- KRT10-AS1 (KRT10 antisense RNA 1)
- TIAM1 (TIAM Rac1 associated GEF 1)
- POM121 (POM121 transmembrane nucleoporin)
- ELL (elongation factor for RNA polymerase II)
- ZNF395 (zinc finger protein 395)
- UBC (ubiquitin C)
- RAI1 (retinoic acid induced 1)
- NUP205 (nucleoporin 205)
- RPL23A (ribosomal protein L23a)
- KDELR1 (KDEL endoplasmic reticulum protein retention receptor 1)
- FAM3C (FAM3 metabolism regulating signaling molecule C)
- PHKA1 (phosphorylase kinase regulatory subunit alpha 1)
- ISOC2 (isochorismatase domain containing 2)
- SIGMAR1 (sigma receptor chaperone 1)
- EIF4A1 (eukaryotic translation initiation factor 4A1)
- MAP3K5 (mitogen-activated protein kinase kinase kinase 5)
- ATXN7L3B (ataxin 7 like 3B)
- ACTG1 (actin gamma 1)
- RPL32 (ribosomal protein L32)
- ZNF436 (zinc finger protein 436)
- AP1B1 (adaptor related protein complex 1 subunit beta 1)
- PIP5K1A (phosphatidylinositol-4-phosphate 5-kinase type 1 alpha)
- RPSA (ribosomal protein SA)
- CLCN7 (Cl-/H+ antiporter 7)
- METTL13 (methyltransferase 13, eEF1A N-terminus and K55)
- TRIM37 (tripartite motif containing 37)
- RNASEK (ribonuclease K)
- NDUFC2 (NADH:ubiquinone oxidoreductase subunit C2)
- TSPAN14 (tetraspanin 14)
- HNRNPH3 (heterogeneous nuclear ribonucleoprotein H3)
- PLEC (plectin)
- NME4 (NME/NM23 nucleoside diphosphate kinase 4)
- ANXA2 (annexin A2)
